Transcription factor: ZNF581 (zinc finger protein 581)
Species: Homo sapiens
Database: ChEA3 tissue library, lymphatic
Content: genes co-expressed with the factor in samples of this tissue

Co-expressed genes (300):
LSM10, SNU13, PTRHD1, SELENOH, RPLP1, SS18L2, LSM7, HIGD2A, SUSD3, YBEY, SCNM1, EIF3F, NR2C2AP, VPREB3, ATP6V1G1, TRAPPC6A, RBX1, TOMM6, TMEM60, SHLD1, RPL10, MED10, RPA3, LSM5, PRPSAP2,
HINT1, CHCHD1, EIF3K, LYSMD2, RNASEH2C, CFAP68, RPS23P6, RP11-445N18.3, IDO2, LSM2, UBE2D2, GPSM3, POLR2J, GTF2A2, MRPL11, ARPC4, RPS14, ATP5MG, POLR1D, XTBD1, RP9, ZNF706, LIMD2, ZNHIT3, RPL4P4,
CINP, RP11-481K9.4, CUTA, CKS2, SMIM20, RP4-612B18.1, BBLN, BTF3P7, RPS18, CD40, RP3-393E18.1, AF131215.1, RP11-430C1.2, IFT20, RP11-613M5.2, NDUFA2, CTD-2102P23.1, SURF2, TUBB8P6, RP11-193E15.4, HMGN2P40, AP003385.2, RP11-1029M24.1, CYCSP52, RP11-697N18.1,
EXOSC1, TMEM160, EIF3H, C8orf89, RPL32P29, RP11-166J22.1, RPS19BP1, RP4-803A2.1, RPL4P3, RP11-829H16.2, PPIAP19, RP11-77P16.1, MYL6P2, AC104076.2, LSM6, AC114755.4, RP11-215P8.1, RP11-92C4.4, RPS8P3, RP11-490K7.1, RPS17P2, RPS19P1, KB-1205A7.1, SNRPGP8, TRMT112,
CTD-2061E19.1, RP11-307I14.2, RPSAP11, RP11-388B24.4, RP11-672L10.5, CLIC1P1, GEMIN7, ARL6IP1P1, RP11-329A14.2, RPL31P11, RPL5P8, NT5C, RP4-654C18.1, UQCC2, FCF1P6, RP3-406A7.1, DYNLL1P3, RPS4XP21, CTC-431G16.3, RP11-77I22.4, RP11-347C18.1, RPS28, LAMTOR5, NAA10, COX5BP1,
RP1-146I3.1, EXOSC7, TUBB4BP7, MRPL23, EEF1B2P2, TSTD1, RPL21P116, OXLD1, S1PR2, RP11-229A12.2, RP11-389O22.4, SMDT1, AC104651.2, CMB9-22P13.1, SEPTIN7P8, RP3-406A7.3, FAU, ATP5MC2, UBE2D3P1, RPL21P13, RPL7AP38, RPL17P22, RPL29P24, RP11-471G13.2, SNRPD1,
RP11-296A18.5, HSCB, PHB1P21, RPL9P3, RP11-164H5.1, RP11-458F8.3, UBE2A, AIP, THAP7, RPL18, RPL17P1, HLA-DRB8, ACTBP2, AC093142.2, H2AC25, PPIL3, USE1, RP11-203F10.6, YDJC, TIMM8A, RP11-43P5.1, UXT, BABAM1, KRTAP4-11, ISCA2,
SSNA1, ACTBL2, ARPC3, RPSAP28, RPS8P6, UBA52, RP11-343B5.1, AC016712.2, BTF3, RP11-177C12.4, AC092569.2, CTC-458A3.1, RPL31P59, RP11-114H23.3, RP11-758G22.1, LIAS, SCAND1, TOMM5, RP13-235E23.1, RTRAF, GAPDHP63, NPM1P43, SNRPCP10, RP11-759L5.2, RPL31P35,
GTF3A, UBE2I, TMEM243, EIF3LP3, COX5A, RPL10L, RNF113A, EIF3I, HNRNPA1P46, RAD9A, LYRM4, U2AF1L4, SNRPCP15, MRPS21, RPS4XP20, RPL36AL, RPL17P26, RP3-417G15.1, BLOC1S4, RP11-52I18.1, RP11-567M21.3, RAB4B, RP4-570O12.2, AC090602.2, RP11-221H10.2,
NUDT1, CTD-2186M15.1, NUDCD2, MIF4GD, APRT, SLC25A5P5, RP11-570G20.1, WBP11P1, PABPC3, CENPM, NCBP2AS2, EIF5P1, LAMTOR4, HMGB3P31, TOMM22, EAF2, CCDC28B, MRPL14, RANP5, C19orf25, SNRNP25, CTD-2192J16.22, RP11-864N7.2, MPLKIP, RPL15,
INGX, SVBP, BRK1, MRPS14, SDHAF2, POLR3K, RPS4XP19, BRMS1, RPL36, HIKESHI, CIAO2A, MRPL48, COX4I1, RPS5, IAH1, LSM8, ARMCX7P, OXA1L, OST4, UBBP4, TBCC, PIN4P1, RPL21P112, RPL32P34, CTC-539A10.7,
RPL21P42, ABT1, METTL23, RP11-666O2.5, ITPA, SUMO2, RPL8, RP11-690D19.1, RP11-112N23.1, RPL21P6, MTATP6P11, RP11-471B18.1, RPL34P1, ZNF511, BNIP3P37, GTF2F2, RP11-359H3.1, TMEM223, RP11-543E8.2, RPS23P7, RANGRF, TRIM60, BLOC1S1, RP11-214O14.1, RP11-478H16.1
